Organism: Dictyostelium discoideum
Source: Gene Ontology annotations
Aspect: cellular component
Evidence codes: IBA biological aspect of ancestor; IDA direct assay; IEA electronic annotation

Genes annotated directly (3):
- gpaB: part of, IDA PMID:11264536; IDA PMID:12217653; IEA; IBA
- gpgA: part of, IDA PMID:15563608; IDA PMID:16135826; IBA
- gpbA (G protein b): is active in, IDA PMID:11264536; IDA PMID:15563608 | part of, IBA

Genes annotated directly: part of, IBA (12):
gbqA, gpaD, gpaL, gpaE, gpaF, gpaA, gpaI, gpaG, gpaJ, gpaK, gpaC, gpaH

GO term: heterotrimeric G-protein complex
Any of a family of heterotrimeric GTP-binding and hydrolyzing proteins; they belong to a superfamily of GTPases that includes monomeric proteins such as EF-Tu and RAS. Heterotrimeric G-proteins consist of three subunits; the alpha subunit contains the guanine nucleotide binding site and possesses GTPase activity; the beta and gamma subunits are tightly associated and function as a beta-gamma heterodimer; extrinsic plasma membrane proteins (cytoplasmic face) that function as a complex to transduce signals from G protein-coupled receptors to an effector protein.
Identifier: GO:0005834
Parent terms: is a plasma membrane protein complex; is a GTPase complex; part of extrinsic component of cytoplasmic side of plasma membrane
